Organism: Mus musculus
Source: Gene Ontology annotations
Aspect: molecular function
Evidence codes: IBA biological aspect of ancestor; IDA direct assay

Genes annotated directly (1):
- Dxo (decapping exoribonuclease): enables, IDA PMID:23523372; IBA

GO term: mRNA 5'-diphosphatase activity
Catalysis of the removal of a 5' terminal diphosphate from the 5'-triphosphate end of an mRNA, leaving a 5'-monophosphate end.
Identifier: GO:0034353
Parent terms: is a polynucleotide 5'-phosphatase activity; is a pyrophosphatase activity; is a catalytic activity, acting on RNA
